# PMC3102668-pone.0019774.s020.xls-LR3 Vs LR2-up Regulation-Human Gene

Organism: Homo sapiens
Source: Enrichr library Rummagene signatures
Set type: gene sets mined from supplementary tables of open-access papers
Resource: https://rummagene.com/

Labelled up (10):
- ASNS (asparagine synthetase (glutamine-hydrolyzing))
- FEZ2 (fasciculation and elongation protein zeta 2)
- FLNC (filamin C)
- HSPB1 (heat shock protein family B (small) member 1)
- NFKBIB (NFKB inhibitor beta)
- PACSIN3 (protein kinase C and casein kinase substrate in neurons 3)
- PURA (purine rich element binding protein A)
- SRSF2 (serine and arginine rich splicing factor 2)
- TGFBI (transforming growth factor beta induced)
- VKORC1 (vitamin K epoxide reductase complex subunit 1)

Study: PMC3102668
